Structure: rhombomere 2
Species: Mus musculus
Database: Alliance of Genome Resources curated wild-type expression
Identifier: EMAPA:16293
Parent terms: is a rhombomere; part of metencephalon
Child terms with annotated genes: rhombomere 2 floor plate (7); rhombomere 2 neural fold (3); rhombomere 2 lateral wall (6)
Aspect: anatomical structure

Genes expressed here (72):
- Boc (BOC cell adhesion associated, oncogene regulated): (TS15, RNA in situ) PMID:19208226
- Ccnd1 (cyclin D1): (TS13, RNA in situ) PMID:9603423
- Ccnd2 (cyclin D2): (TS13, RNA in situ) PMID:9603423
- Celsr2 (cadherin, EGF LAG seven-pass G-type receptor 2): (TS15, RNA in situ) PMID:11677057
- Celsr3 (cadherin, EGF LAG seven-pass G-type receptor 3): (TS15, RNA in situ) PMID:11677057; (TS15, RNA in situ) PMID:19208226
- Crabp1 (cellular retinoic acid binding protein I): (TS14, immunohistochemistry) PMID:1351399; (TS14, immunohistochemistry) PMID:1842359; 12 more
- Crabp2 (cellular retinoic acid binding protein II): (TS13, RNA in situ) PMID:8075432; (TS13, RNA in situ) PMID:1333403; 1 more
- Cxcl5 (C-X-C motif chemokine ligand 5): (TS15, RNA in situ) PMID:19208226
- Cyp26a1 (cytochrome P450, family 26, subfamily a, polypeptide 1): (TS14, RNA in situ) PMID:11520679; (TS13, RNA in situ) PMID:9250660
- Cyp26b1 (cytochrome P450, family 26, subfamily b, polypeptide 1): (TS16, RNA in situ) PMID:11520679; (TS18, RNA in situ) PMID:11520679
- Cyp26c1 (cytochrome P450, family 26, subfamily c, polypeptide 1): (TS15, RNA in situ) PMID:12915310; (TS13, RNA in situ) PMID:16651541; 1 more
- Dbx1 (developing brain homeobox 1): (TS17, RNA in situ) PMID:17026983
- Dll3 (delta like canonical Notch ligand 3): (TS16, RNA in situ) PMID:11118901; (TS18, RNA in situ) PMID:11118901; 4 more
- Ebf1 (early B cell factor 1): (TS15, RNA in situ) PMID:19208226; (TS15, RNA in situ) PMID:9389446; 1 more
- Ednrb (endothelin receptor type B): (TS15, RNA in situ) PMID:19208226
- Efnb1 (ephrin B1): (TS13, RNA in situ) PMID:8903354
- Efnb2 (ephrin B2): (TS13, RNA in situ) PMID:8808709; (TS15, RNA in situ) PMID:10395784
- Efnb3 (ephrin B3): (TS13, RNA in situ) PMID:9484836; (TS13, RNA in situ) PMID:8808709
- Egr2 (early growth response 2): (TS15, RNA in situ) PMID:33322598
- En1 (engrailed 1): (TS17, knock-in reporter) PMID:9315901; (TS17, RNA in situ) PMID:12412013
- En2 (engrailed 2): (TS17, RNA in situ) PMID:9247335
- Epha2 (Eph receptor A2): (TS15, RNA in situ) PMID:11403717
- Epha4 (Eph receptor A4): (TS14, RNA in situ) PMID:9367425; (TS14, RNA in situ) PMID:9256343; 7 more
- Epha7 (Eph receptor A7): (TS15, RNA in situ) PMID:8806819; (TS15, RNA in situ) PMID:10395784; 6 more
- Ephb2 (Eph receptor B2): (TS13, immunohistochemistry) PMID:8134103; (TS13, RNA in situ) PMID:7947319; 1 more
- Evx1 (even-skipped homeobox 1): (TS17, RNA in situ) PMID:12412013
- Eya3 (EYA transcriptional coactivator and phosphatase 3): (TS17, RNA in situ) PMID:9006082
- Fbln1 (fibulin 1): (TS15, RNA in situ) PMID:18538758
- Fhod3 (formin homology 2 domain containing 3): (TS15, knock-in reporter) PMID:30573686
- Foxd3 (forkhead box D3): (TS13, RNA in situ) PMID:9767163
- Fst (follistatin): (TS14, RNA in situ) PMID:14651926; (TS15, RNA in situ) PMID:7600958; 2 more
- Gata2 (GATA binding protein 2): (TS15, RNA in situ) PMID:10357893
- Gbx1 (gastrulation brain homeobox 1): (TS15, RNA in situ) PMID:14745958
- Gbx2 (gastrulation brain homeobox 2): (TS15, RNA in situ) PMID:8601031; (TS15, RNA in situ) PMID:14745958
- Gja1 (gap junction protein, alpha 1): (TS13, RNA in situ) PMID:14729836
- Glra1 (glycine receptor, alpha 1 subunit): (TS15, RNA in situ) PMID:19208226
- Hes3 (hes family bHLH transcription factor 3): (TS14, RNA in situ) PMID:9152013
- Hoxa2 (homeobox A2): (TS17, RNA in situ) PMID:12412013; (TS14, RNA in situ) PMID:10625532; 4 more
- Igdcc3 (immunoglobulin superfamily, DCC subclass, member 3): (TS17, RNA in situ) PMID:9507132
- Irx1 (Iroquois homeobox 1): (TS15, RNA in situ) PMID:9486539
- Irx2 (Iroquois homeobox 2): (TS15, RNA in situ) PMID:9486539
- Isl1 (ISL1 transcription factor, LIM/homeodomain): (TS18, RNA in situ) PMID:14522873; (TS17, RNA in situ) PMID:14522873; 1 more
- Isl2 (insulin related protein 2 (islet 2)): (TS17, immunohistochemistry) PMID:17026983
- Kirrel2 (kirre like nephrin family adhesion molecule 2): (TS17, RNA in situ) PMID:22205279
- Lmo1 (LIM domain only 1): (TS15, RNA in situ) PMID:17676642; (TS16, RNA in situ) PMID:17676642; 1 more
- Lrrn1 (leucine rich repeat protein 1, neuronal): (TS15, RNA in situ) PMID:19208226
- Meis2 (Meis homeobox 2): (TS13, RNA in situ) PMID:9337138; (TS14, RNA in situ) PMID:10654602; 2 more
- Msx1 (msh homeobox 1): (TS15, knock-in reporter) PMID:9256350
- Msx3 (msh homeobox 3): (TS17, RNA in situ) PMID:8861099; (TS13, RNA in situ) PMID:8861099
- Mtrr (5-methyltetrahydrofolate-homocysteine methyltransferase reductase): (TS15, knock-in reporter) PMID:17369066
- Nefm (neurofilament, medium polypeptide): (TS15, immunohistochemistry) PMID:9806922
- Nkx2-2 (NK2 homeobox 2): (TS17, immunohistochemistry) PMID:17026983
- Nkx6-1 (NK6 homeobox 1): (TS17, RNA in situ) PMID:17026983
- Nrg1 (neuregulin 1): (TS15, RNA in situ) PMID:11880356; (TS15, RNA in situ) PMID:7477375; 2 more
- Panx1 (pannexin 1): (TS17, RNA in situ) PMID:26453396
- Pax2 (paired box 2): (TS17, immunohistochemistry) PMID:17026983
- Pax6 (paired box 6): (TS15, RNA in situ) PMID:9169845
- Phox2a (paired-like homeobox 2a): (TS17, immunohistochemistry) PMID:9374403
- Phox2b (paired-like homeobox 2b): (TS16, RNA in situ) PMID:10395784; (TS14, RNA in situ) PMID:9374403; 6 more
- Pou3f1 (POU domain, class 3, transcription factor 1): (TS14, immunohistochemistry) PMID:8652411
- Rbp1 (retinol binding protein 1, cellular): (TS14, RNA in situ) PMID:1849812
- Rgs4 (regulator of G-protein signaling 4): (TS17, RNA in situ) PMID:14627646; (TS15, RNA in situ) PMID:19208226
- Ring1 (ring finger protein 1): (TS15, RNA in situ) PMID:9312051
- Scube2 (signal peptide, CUB domain, EGF-like 2): (TS15, RNA in situ) PMID:11287194; (TS16, RNA in situ) PMID:11287194
- Sfrp2 (secreted frizzled-related protein 2): (TS13, RNA in situ) PMID:9739103
- Tbx20 (T-box 20): (TS14, RNA in situ) PMID:11118890; (TS15, RNA in situ) PMID:33322598; 3 more
- Tfap2a (transcription factor AP-2, alpha): (TS14, RNA in situ) PMID:10625532; (TS15, RNA in situ) PMID:8622765
- Tns1 (tensin 1): (TS15, RNA in situ) PMID:19208226
- Tub (TUB bipartite transcription factor): (TS15, RNA in situ) PMID:19208226
- Tubb3 (tubulin, beta 3 class III): (TS17, immunohistochemistry) PMID:7477376; (TS15, immunohistochemistry) PMID:8906497
- Zfp503 (zinc finger protein 503): (TS18, RNA in situ) PMID:21945624
- Zic3 (zinc finger protein of the cerebellum 3): (TS14, RNA in situ) PMID:17490632; (TS13, RNA in situ) PMID:17490632

Further genes annotated to more specific terms (7):
Celsr1, Cntn2, Ebf2, Mab21l1, Nedd9, Nkx1-2, Wnt5a
